Organism: Sus scrofa
Source: Gene Ontology annotations
Aspect: biological process
Evidence codes: IBA biological aspect of ancestor

Genes annotated directly (1):
- POLD3 (DNA polymerase delta 3, accessory subunit): involved in, IBA

GO term: DNA synthesis involved in UV-damage excision repair
Any DNA synthesis that is involved in UV-damage excision repair.
Identifier: GO:1904161
Synonyms: DNA synthesis involved in UV-damaged DNA endonuclease-dependent excision repair; DNA synthesis involved in UVDE-dependent excision repair; DNA synthesis involved in UVER
Parent terms: is a DNA synthesis involved in DNA repair; part of UV-damage excision repair
